GO term: positive regulation of intrinsic apoptotic signaling pathway
Species: Sus scrofa
Database: Gene Ontology annotations
Description: Any process that activates or increases the frequency, rate or extent of intrinsic apoptotic signaling pathway.
Identifier: GO:2001244
Synonyms: positive regulation of intrinsic apoptotic pathway; positive regulation of intrinsic apoptotic signalling pathway; positive regulation of mitochondrial-mediated apoptotic pathway
Parent terms: is a positive regulation of intracellular signal transduction; is a positive regulation of apoptotic signaling pathway; is a regulation of intrinsic apoptotic signaling pathway
Regulates: positively regulates intrinsic apoptotic signaling pathway
Child terms with annotated genes: positive regulation of oxidative stress-induced intrinsic apoptotic signaling pathway (4); positive regulation of intrinsic apoptotic signaling pathway in response to DNA damage (2); positive regulation of endoplasmic reticulum stress-induced intrinsic apoptotic signaling pathway (3); positive regulation of intrinsic apoptotic signaling pathway by p53 class mediator (4)
Aspect: biological process
Evidence codes: IBA biological aspect of ancestor; IEA electronic annotation; ISS sequence or structural similarity

Genes annotated directly (4):
- STYXL1 (serine/threonine/tyrosine interacting like 1): involved in, IBA; IEA
- BID (BH3 interacting domain death agonist): involved in, IBA
- TP53 (tumor protein p53): involved in, ISS
- CLU (clusterin): involved in, ISS

Genes annotated directly: involved in, IEA (13):
BAX, BBC3, BCAP31, BCLAF1, BECN1, BOK, FIS1, GSDME, LCK, NKX3-1, NUPR1, S100A8, SIAH1

Further genes annotated to more specific terms (11):
NACC2, FBXW7, TP53BP1, RPL26, MSX1, SOD1, VNN1, NCK1, RNF183, MYC, SFPQ
